resveratrol binding (GO:1905594)
Homo sapiens, miEAA, GO Annotations indirect mature

microRNAs (127):
hsa-miR-3190-5p, hsa-miR-4645-3p, hsa-miR-6745, hsa-miR-6747-3p, hsa-miR-423-5p, hsa-miR-155-5p, hsa-miR-6088, hsa-miR-4701-3p, hsa-miR-6836-3p, hsa-miR-3134, hsa-miR-425-5p, hsa-miR-320b, hsa-miR-6791-3p, hsa-miR-3179, hsa-miR-4772-3p, hsa-miR-522-3p, hsa-miR-1247-3p, hsa-miR-1200, hsa-miR-6795-5p, hsa-miR-2115-5p, hsa-miR-516b-3p, hsa-miR-922, hsa-miR-4794, hsa-miR-4494, hsa-miR-943,
hsa-miR-6514-5p, hsa-miR-4516, hsa-miR-4524a-3p, hsa-miR-320d, hsa-miR-2276-3p, hsa-miR-193b-3p, hsa-miR-6727-3p, hsa-miR-5703, hsa-miR-4434, hsa-miR-8082, hsa-miR-4267, hsa-miR-6761-5p, hsa-miR-4770, hsa-miR-1245b-3p, hsa-miR-320c, hsa-miR-6855-3p, hsa-miR-5001-3p, hsa-miR-6796-3p, hsa-miR-6772-3p, hsa-miR-9-3p, hsa-miR-4506, hsa-miR-6736-5p, hsa-miR-1227-3p, hsa-miR-6789-3p, hsa-miR-3165,
hsa-miR-6778-3p, hsa-miR-4715-3p, hsa-miR-6880-5p, hsa-miR-664a-5p, hsa-miR-122-3p, hsa-miR-3190-3p, hsa-miR-143-3p, hsa-miR-4258, hsa-miR-1304-3p, hsa-miR-320a-3p, hsa-miR-3185, hsa-miR-224-3p, hsa-miR-4802-5p, hsa-miR-4439, hsa-miR-6857-3p, hsa-miR-6829-3p, hsa-miR-194-3p, hsa-miR-7162-5p, hsa-miR-6857-5p, hsa-miR-4707-3p, hsa-miR-4268, hsa-miR-4513, hsa-miR-4324, hsa-miR-3136-5p, hsa-miR-8071,
hsa-miR-4771, hsa-miR-3194-3p, hsa-miR-4534, hsa-miR-6081, hsa-miR-1278, hsa-miR-6741-3p, hsa-miR-4694-3p, hsa-miR-555, hsa-miR-4450, hsa-miR-432-3p, hsa-miR-4499, hsa-miR-941, hsa-miR-3187-3p, hsa-miR-4279, hsa-miR-4775, hsa-miR-1193, hsa-miR-1307-3p, hsa-miR-4468, hsa-miR-6887-5p, hsa-miR-6890-3p, hsa-miR-6774-3p, hsa-miR-4531, hsa-miR-1228-3p, hsa-miR-193a-3p, hsa-miR-4429,
hsa-miR-4735-5p, hsa-miR-516a-3p, hsa-miR-3154, hsa-miR-7-5p, hsa-miR-877-3p, hsa-miR-4709-3p, hsa-miR-7977, hsa-miR-1976, hsa-miR-5585-5p, hsa-miR-4722-3p, hsa-miR-6728-3p, hsa-miR-532-5p, hsa-miR-1262, hsa-miR-576-3p, hsa-miR-186-5p, hsa-miR-4638-5p, hsa-miR-4529-5p, hsa-miR-7151-3p, hsa-miR-6765-3p, hsa-miR-4448, hsa-miR-4284, hsa-miR-4701-5p, hsa-miR-4708-5p, hsa-miR-544b, hsa-miR-5693,
hsa-miR-6077, hsa-miR-892b
